Organism: Mus musculus
Source: Enrichr library ESCAPE
Set type: gene sets from embryonic stem cell studies: binding targets, perturbation responses, interactions and screen hits
Resource: http://www.maayanlab.net/ESCAPE/

Up-regulated or higher (1649):
1110002O04Rik 1110038F14Rik 1700003E16Rik 1700013H16Rik 1700027A07Rik 1700028I16Rik 1700066B17Rik 1700108F19Rik 2210016H18Rik 2210416O15Rik 2310008N11Rik 2310014F06Rik 2310030G06Rik 2310065F04Rik 2610035D17Rik 4831426I19RIK 4833445I07Rik 4921511C10Rik 4930421P05Rik 4930422C21Rik 4930448I18Rik 4930523C07Rik 4930563F08Rik 4930578G10Rik 4930599N23Rik
4931406H21Rik 4931414P19Rik 4933412E12Rik 4933413J09Rik 5033430I15Rik 5430431A17Rik 6030442E23Rik 6430503K07Rik 6720468P15Rik 9030619P08Rik 9030625G05Rik 9130230L23Rik 9430088L24Rik 9530039L23Rik 9530059O14Rik 9530082P21Rik 9630013K17Rik A030001D20Rik A330048O09Rik A430048G15Rik A4galt A630010A05Rik A730036I17Rik A830018L16Rik AA619741
Aamdc AB041803 Abca4 Abca7 Abcb11 Abcc8 Abcg1 Abhd2 Abhd3 Ablim1 Ablim2 Abtb3 Acaa2 Ackr3 Ackr4 Ackr5 Acot12 Acot3 Acp3 Acp7 Acss1 Acta1 Acta2 Actc1 Actg2
Actn3 Adam10 Adamts16 Adamts8 Adamtsl1 Adap2 Adcy5 Adgra2 Adgre5 Adgrg6 Adm Adss1 Afap1 Afap1l1 Afmid Agpat2 Agrn Agt Ahsg AI317395 AI413194 AI593442 AI661453 AI836003 Aif1l
Airn Ak1 Ak3 Akr1c6 Akr1cl Aldh1a1 Aldh1a2 Aldh1a3 Aldh1a7 Aldh1b1 Aldh3b1 Aldh3b2 Aldh8a1 Aldoart2 Alox12 Alox12e Alox15 Aloxe3 Alpk3 Alpl Amer3 Amn Amot Amotl1 Amotl2
Ankrd1 Ankrd2 Ankrd33b Ankrd44 Ankrd63 Anks6 Ano5 Ano6 Anxa4 Anxa6 Anxa9 Aoc3 Aox3 Ap3b2 Ap3m2 Apba3 Apcdd1 Aph1b Apobec2 Apof Aqp3 Aqp7 Areg Arf2 Arhgap24
Arhgap28 Arhgap29 Arhgap42 Arhgap6 Arhgdig Arhgef18 Arhgef26 Arid5a Arih2 Armcx2 Arpin Arrdc5 Arsi Arsj Art5 Arvcf Asb10 Ascl2 Aspa Atg14 Atoh1 Atp1a2 Atp1b1 Atp2a1 Atp2a2
Atp2a3 Atp2b2 Atp2c2 Atp6v0a4 Atp9a Atxn1 AU021092 Auh Aurkc AW822252 AY761184 B130040O20Rik B230311B06Rik B230325K18Rik B3gat2 B4galt6 B630019K06Rik B930001P03Rik B930049P21Rik Bace2 Bag3 Bahd1 Baiap2l1 Baiap3 Barx1
Batf2 BC024137 BC027072 BC034090 BC037703 BC043934 BC046404 BC048679 BC049715 BC051019 BC051142 BC053393 Bcat1 Bcl11b Bcl6 Bcl7c Bcl9l Bdkrb2 Bex3 Bhmt Bhmt2 Bik Bin2 Bmp7 Boll
Brd1 Brpf3 Btbd17 Btnl1 Btrc C030018P15Rik C030027H14Rik C130023O10Rik C130074G19Rik C130089K02Rik C130098C10Rik C1ql3 C230024C17Rik C2cd2l C2cd5 Ca7 Cacna1s Cacna2d2 Cacng6 Cadps2 Calcoco2 Calr4 Camk2d Camsap3 Cap2
Capn5 Card10 Card11 Carmil2 Casp7 Casr Castor2 Casz1 Cbfa2t3 Cbln4 Cbr3 Ccdc117 Ccdc172 Ccdc180 Ccdc33 Ccdc68 Ccl12 Ccna1 Ccnd3 Ccr7 Cd109 Cd164l2 Cd2 Cd200l1 Cd200r2
Cd274 Cd300e Cd40 Cd55 Cd55b Cd59b Cd63 Cd83 Cd9 Cda Cdan1 Cdc42ep1 Cdc42ep3 Cdc42ep5 Cdh11 Cdh15 Cdhr1 Cdhr5 Cdk15 Cdk5r1 Cdkl1 Cdkn1a Cdx2 Cdx4 Ceacam10
Cebpa Celf2 Celf6 Cep120 Cfap157 Cfap206 Cfap251 Cfap299 Chdh Chi3l1 Chp2 Chpf2 Chrdl2 Chrm3 Chrna1 Chrna5 Chrnb1 Chrng Chst11 Chst8 Chsy3 Cib2 Cidea Cimip3 Cited4
Ckb Ckm Cldn10 Cldn11 Cldn23 Cldn4 Cldn5 Clec2d Clec4a1 Clec4a3 Clic1 Clic5 Cln6 Cmpk2 Cnfn Cntln Cntn1 Col11a1 Col16a1 Col4a1 Col4a5 Col9a2 Colq Comp Coq8a
Coro2b Cotl1 Cpe Cpeb1 Cplx3 Cpne6 Cpt1b Cpvl Crabp2 Creb3l2 Crhr2 Crip1 Crisp4 Crtac1 Crtc3 Cryab Cryba1 Crygb Crygf Crym Cryz Csgalnact1 Csnk1g3 Csrp1 Cst3
Cstad Ct55 Ctdsp2 Ctf2 Ctif Ctla2a Ctsh Ctsk Cuedc1 Cul7 Cux2 Cxcl10 Cxcl12 Cxcl14 Cxcr4 Cyfip2 Cygb Cyp1a2 Cyp3a13 Cyp4a12b Cyp4f13 D030041H20RIK D130076A03Rik D230017M19Rik D230046O15Rik
D630003M21Rik D730045A05Rik D7Zem2 Dab2ip Dag1 Dapk2 Dbn1 Dbndd1 Ddah2 Ddhd1 Ddit3 Ddit4 Ddr1 Dedd2 Defb15 Defb28 Defb42 Dennd1c Dennd3 Derl3 Des Dhrs3 Diaph2 Dkk1 Dkk3
Dkkl1 Dlg5 Dlgap2 Dlx1as Dlx3 Dlx5 Dmgdh Dmrt1 Dmrt2 Dmrt3 Dmrta2 Dnaaf9 Dnah1 Dnah2 Dnaja4 Dnajc6 Dner Doc2a Dock11 Dock8 Dram2 Drd1 Dsc2 Dspp Dtx2
Dtx3l Dtx4 Dusp10 DUSP13 Dusp26 Dusp9 Dync1h1 Dync1i1 Dync1li2 Dyrk4 Dysf Dzip1l E030042N06Rik E030044B06Rik E030047P09Rik E130006D01Rik E130102H24Rik E2f2 E330013P08Rik Ebi3 Efemp1 Efna1 Efnb1 EG665458 Ehf
Eif2s2 Eif4e1b Elf3 Elfn1 Elp4 Emp2 Eno3 Entpd2 Entrep2 Eogt Eomes Nbl1 Epha4 Ephb1 Ephx2 Ephx3 Eps8l2 Erap1 Erbb3 Erp44 Errfi1 Esrp2 Esx1 Erf Etnk1
Ets1 Eva1b Evi5l Exoc3l4 Extl1 Eya2 Eya4 Ezh1 Fabp3 Fam110a Fam131b Fam13a Fam162b Fam169b Fam170b Fam219a Fam236c Fam81a Fbxl12 Fbxo15 Fbxo32 Fbxo43 Fbxw10 Fbxw17 Fes
Ffar2 Fgd6 Fgf21 Fgf22 Fgf5 Fgfr2 Fhdc1 Fhip1a Fitm1 Flicr Flnc Fmo5 Fndc3b Foxa3 Foxd4 Foxf2 Foxj2 Foxl2 Foxn4 Foxr1 Fras1 Frat1 Frmd3 Frmd6 Frmpd1
Fry Frzb Fstl5 Furin Fut4 Fxyd3 Fxyd6 Fyn Fzd1 G0s2 Gadd45b Gadd45g Galk1 Galns Galr3 Gata2 Gata4 Gata6 Gatm Gbp2 Gbp2b Gbp3 Gbp5 Gbp6 Gbp8
Gch1 Gcm2 Gcnt3 Rgs16 Gdpd2 Gfi1b Ggta1 Ghr Gja3 Gja4 Gjb1 Gjb2 Gjb3 Gjb4 Gjb5 Gjd2 Gkap1 Glipr2 Glis2 Glrx Gm10336 Gm1070 Gm10760 Gm11346 Gm11545
Gm12680 Gm14206 GM1592 Gm1604a GM1713 GM220 Gm32819 Gm38414 Gm5301 GM5328 Gm5408 Gm5533 Gm5600 GM6795 GM803 Gm839 Gm9895 Gmpr Gng12 Gng8 Gngt2 Gnrh1 Golt1a Gpat3 Gpc1
Gpm6a Gpr137b-ps Gpr142 Gpr146 Gpr20 Gpr27 Gpr37l1 Gpr83 Gprasp3 Gprc5a Gprc5b Gprc5c Gpx4 Gramd1a Gramd1c Grb7 Grid1 Grid2 Grifin Grik3 Grik4 Grin1 Grin2c Grin3a Grip2
Gripap1 Grk3 Gsap Gsdmd Gstm1 Gstm2 Gstm3 Gstm5 Gstm6 Gstt3 Ngb Gucy1a1 Gucy1b1 Gulo Gyg1 Gzmd Gzmm H2-M3 H2-Q2 H2-T10 H2-T13 H2-T22 H2bw2 H6pd Hand1
Harbi1 Hat1 Hbb-bh1 Hdac11 Hdac6 Hebp2 Heph Hes1 Hes3 Hes6 Hesx1 Heyl Hgd Hhat Hhip Hid1 Higd1b Hip1 Hipk3 Hk1 Hmgb3 Hmgxb4 Hormad2 Hoxa1 Hoxc12
Hoxc4 Hpcal4 Hpgd Hrc Hrct1 Hrh3 Hs3st3b1 Hs6st1 Hsbp1l1 Hspa12a Hspa4l Hspb2 Hspb3 Hspb8 Hyal1 Icam2 Id1 Id2 Id4 Idh2 Ido1 Ido2 Ifi27 Ifi35 Ifi47
Ifih1 Igdcc4 Igf1 Igf2bp1 Igf2os Igfbp3 Igfbp5 Igh-V3660 Ighv10-3 Igkv4-56 Igsf21 Igsf8 Igtp Iho1 Il10rb Il15ra Il17f Il17rb Il17rc Il18 Il33 Ilkap Impdh2 Inafm2 Inha
Inpp5j Inppl1 Insr Insyn1 Irak2 Irak4 Irf1 Irf2 Irgm1 Irgm2 Irs4 Irx3 Irx4 Isg15 Isl1 Isl2 Ism1 Itga3 Itgam Itgb1bp2 Itih5 Jade3 Jakmip1 Jam2 Jdp2
Jph2 Jsrp1 Kank4 Kazn Kcnb1 Kcnc1 Kcng3 Kcnh8 Kcnj12 Kcnj9 Kcnk1 Kcnk12 Kcnk6 Kcns2 Kcns3 Kcnt1 Kcnu1 Kctd12b Kdr Khdc3 Khnyn Kif13a Kif1a Kif27 Kif5a
Kirrel1 Kit Kl Klf14 Klf4 Klk10 Klk12 Klk15 Klk1b1 Klk1b11 Klk1b22 Klk1b24 Klk1b26 Klk1b3 Klk1b5 Klk1b7-ps Klk5 Klk7 Krt12 Krt16 Krt17 Krt18 Krt20 Krt42 Krt7
Krt79 Krt8 Krt9 Lama3 Lama4 Lamp2 Lats2 Lclat1 Lcp2 Ldaf1 Ldhal6b Ldhb Leng9 Letmd1 Lfng Lgals1 Lgals4 Lgals7 Lgi4 Lgr5 Lhfpl1 Lhx1 Lhx9 Lilrb4a Lima1
Limch1 Limk2 Lingo4 Lix1 Llgl2 Lmcd1 Lmo1 Lmo7 Lmod3 Lnx1 LOC330599 LOC433944 LOC545261 LOC545964 LOC628205 LOC665678 LOC674794 Lpar1 Lpar3 Lpcat2b Lpgat1 Lrig1 Lrpap1 Lrrc15 Lrrc20
Lrrc27 Lrrc8c Lrrfip1 Lrrk2 Lrrn1 Lrrn4cl Lsp1 Ltb Lurap1l Ly6a Ly6c2 Ly6g6e Lypd1 Lypd6 Lypd6b Lyrm1 Lzts2 Macroh2a1 Maf Magea9 Malt1 Mamstr Man1c1 Man2a1 Map3k6
Marveld2 Marveld3 Mb Mcam MCG_21548 Mdfic Mdga1 Med12 Mef2d Megf10 Mei1 Meox1 Mettl27 Mex3b Mfge8 Mfsd6 Mgarp Mgat5 Mgat5b Mical2 Miox Misp Mlc1 Mlph Mlycd
Mmd Mmp15 Mmp25 Mmp9 Mnx1 Mob3c Mobp Morn1 Mpp3 Mpp4 Mppe1 Mpped2 Mreg Mrgpre Mrln Ms4a4d Msc Msx1 Msx2 Mt4 Mtarc2 Psap Mtr Muc4 Mvb12b
Mx2 Myadml2 Mybpc1 Mybph Myh13 Myh7 Myl2 Myl3 Myl4 Myl6b Mylip Mylpf Mymx Myo15a Myo18a Myo18b Myo1e Nmi Myo3a Myo5b Myo7a Myocd Myom1 Myom2 Myoz1 Mypn
Myzap Naip5 Nanog Nav1 Ncmap Ndufaf3 Neat1 Nedd9 Nes Neurl1b Neurog1 Nexn Nfam1 Nfatc4 Nfkbia Nfkbiz Ngfr Niban1 Ninj1 Ninl Nipal2 Nipsnap2 Nkain4 Nkx2-2 Nkx2-4
Nlrp4c Nlrp5 Nobox Noct Nol3 Nol4 Nol4l Nos1ap Notch2 Notch3 Notum Nppb Nppc Npr2 Npr3 Nptx1 Npy Nr1h3 Nrep Nrip1 Nrk Nsg2 Ntrk1 Nuak1 Nuak2
Nudt4 Nudt7 Nupr1 Nxn Nxpe4 Oas1a Oas1b Oas1c Oas1d Oas1e Oas1g Oas1h Obox6 Obsl1 Oc90 Olfml2b Olig3 Oog2 Oplah Optn Or10al2 Or13g1 Or1e1c Id3 Or4c10b
Or4c124 Or4d6 Or4g16 Or52h2 Or5an1c Or5m8 Or6b1 Or6b13 Osbpl3 Ovol2 P3h2 Padi4 Pak3 Palm Panct2 Pappa Paqr7 Parm1 Parp12 Parp14 Parp3 Parp4 Parp9 Patj Patl2
Pax3 Pbld2 Pbxip1 Pcdh15 Pcdh19 Pcdhgc4 Pcdhgc5 Pcgf5 Pcp4l1 Pcsk6 Pde2a Pde4dip Pde5a Pde8a Pdhx Pdk4 Pdlim3 Pdlim4 Pdlim7 Pdzk1 Pdzrn3 Peg12 Pepf Pfkm Pgam2
Pgap1 Pgm5 Pgpep1l Phactr1 Phc2 Phf13 Phf19 Phkg1 Pik3r1 Pink1 Pisd-ps2 Pitx1 Pitx3 Piwil1 Pkd2l1 Pknox2 Pla2g12b Pla2g3 Pla2g4e Pla2g4f Pla2r1 Plac1 Plagl1 Plb1 Plcg1
Plcg2 Plekha2 Plekhf2 Plekhg1 Plekhg2 Plekhg3 Plekhg6 Plekhh3 Plekhm2 Plet1 Plin3 Plk3 Plpp3 Plpp5 Plpp7 Pls3 Plxna2 Pmfbp1 Pnma8b Podn Pofut4 Pold4 Popdc1 Pou3f2 Ppl
Ppm1e Ppnr Ppp1r14b Ppp1r14d Ppp1r16b Ppp1r3b Ppp2r2b Prag1 Pramel17 Pramel4 Pramel6 Prdm1 Prdm6 Prdm8 Mbp Prickle2 Prickle3 Prkar1b Prkg2 Prob1 Proc Prok1 Prox1 Prr15l Prr33
Prrt4 Psip1 Psmb10 Psmb8 Psmb9 Psme1 Psme2 Psors1c2 Pter Ptgdr Ptger3 Ptges Pgf Ptgr1 Ptgr3 Pth1r Ptpn13 Ptpn21 Ptprd Ptprt Ptprz1 Pttg1ip Pxdc1 Pmp22 Tns1
Pycr1 Pygl Pyy Qrich2 Rab29 Rab30 Rab3b Rab44 Rab6b Rab9b Rabgap1l Rac3 Rai1 Ramp2 Rap1gap2 Rapgef2 Rarb Rasal1 Rasd1 Rasgef1a Rasgrp1 Rasl10a Rb1 Rbm20 Rbm24
Rbm47 Rbms1 Rbp1 Rbpms Rcn1 Rcan1 Reep1 Reep2 Rel Rell1 Retreg1 Rfx2 Rfx3 Rfx8 Rgcc Rgmb Rgs11 Rgs2 Rgs7 Rgs8 Rhbg Rhcg Rhobtb2 Rhoq Rhox6 Rhox9
Rhpn1 Ric3 Rilpl1 Rin2 Rassf4 Rin3 Ripor1 Rnf103 Rnf122 Rnf135 Rnf182 Rnf213 Rnf217 Rnf7 Sag Rorc Rp2 Rpl3 Rps6kl1 Rsad2 Rsph1 Rsph10b Rspo1 Rtl8c Rtn2 Rtn4rl1 Rtp4
Rundc3a Rusc1 Ryr1 Ryr2 S100a13 S100a14 S100a16 S100a6 Saa2 Saa3 Saal1 Sack1b Sack1e Sapcd1 Sash3 Satb2 Saxo1 Scamp1 Scel Scg5 Scn4b Scnn1a Scrg1 Scrn1 Sct
Scx Sdc4 Sel1l3 Selenop Sema3c Sema6c Senp7 Serinc2 Serpinb1a Serpinb1c Spic Serpinh1 Sertad2 Sfi1 Sfxn5 Sgca Sgce Sgcz Sgms1 Spp1 Sh3bgrl Sh3bp1 Sh3glb1 Sh3pxd2a Sh3rf1
Sh3rf2 Sh3tc1 Shank2 Shb Shisa2 SIGLEC5 Sis Ski Slc10a4 Slc15a1 Slc15a2 Slc16a10 Slc16a5 Slc16a7 Slc16a9 Slc22a15 Slc22a21 Slc22a23 Slc22a4 Slc23a3 Slc23a4 Slc24a3 Slc25a20 Slc25a24 Slc25a30
Slc25a43 Slc26a4 Slc28a2 Slc2a3 Slc2a6 Slc30a2 Slc35g2 Slc37a1 Slc37a2 Nat2 Slc38a3 Slc40a1 Slc41a2 Slc44a1 Slc44a2 Slc44a3 Slc45a4 Slc4a1 Slc52a3 Slc5a11 Slc5a5 Slc60a2-ps1 Slc6a13 Slc6a7 Slc7a9
Slc8b1 Slc9a7 Slc9a8 Slco1a5 Slco2b1 Slco4c1 Slit2 Smad3 Smad6 Smarcd3 Smbd1 Smim20 Smpdl3a Smtnl2 Smyd1 Snai1 Snai2 Snca Snx10 Sobp Socs1 Sorbs1 Sox17 Sox6 Spaca7
Spag6 Sparcl1 Spata22 Spata31e2 Spats2l Speg Spint5 Spire1 Spo11 Spon1 Sprr4 Spsb1 Sptan1 Sptbn1 Spty2d1 Sqstm1 Srgap3 Srgn Srrm4os Sstr2 Ssu2 St6gal1 St6galnac2 St8sia1 St8sia2
St8sia5 Stra6 Stra6l Stra8 Stx7 Styxl2 Sycp2 Sycp3 Sync Syne1 Synpo2l Sypl2 Syt1 Syt13 Sytl3 Taar7f Tacr2 Tagln Tap2 Tapbp Tapbpl Tax1bp3 Tbc1d8 Tbc1d9b Tbrg1
Tbx18 Tbx3 Tbx4 Tcea3 Tceal5 Tcf7l2 Tcim Tcirg1 Tcn2 Tcp11 Tdpoz4 Tdpoz8 Tdrd7 Tdrp Tead1 Tead2 Tead4 Tex13b Tex19.2 Tfap2b Tfap2c Tff2 Tgfb1i1 Tgfb2 Tgfbr2
Th Thbd Thbs1 Them7 Thsd4 Thsd7a Tiam1 Tiam2 Ticrr Tigd3 Tle3 Tlm Tlnrd1 Tm6sf1 Tmcc2 Tmeff2 Tmem108 Tmem114 Tmem116 Tmem119 Tmem140 Tmem144 Tmem154 Tmem181a Tmem198
Tmem200a Tmem213 Tmem229a Tmem255b Tmem278 Tmem38a Tmem45b Tmem50b Tmem64 Tmem92 Tmod4 Tnfrsf13b Tnfsf13b Tnfsf18 Tnnc1 Tnnc2 Tnni2 Tnni3 Tnnt1 Tnnt3 Tns4 Tob1 Tox3 Tpcn1 Tpd52
Tph1 Tph2 Tpm2 Tpm3 Tppp3 Tprn Traf1 Trav7d-6 Trib1 Trim12c Trim14 Trim21 Trim30a Trim34a Trim43a Trim43b Trim47 Trim54 Trim7 Trim72 Trio Triobp Trmt9b Trp63 Trpc6
Trpm6 Trpv4 Tsc22d1 Tsc22d3 Tshz1 Tspan1 Tspan17 Tspan32 Tspan9 Tspear Ttc12 Ttc28 Ttc7 Ttc9b Ttll7 Ttyh2 Tuba3b Tubal3 Tubb3 Tubg2 Txnip Uba7 Ubash3b Ube2h Ube2ql1
Ulk1 Unc13d Unc5b Unc5cl Upb1 Upk3a Upp1 Urgcp Usp17lc Usp2 Usp46 Vash1 Vasp Vat1l Vcp Vezf1 Vgll2 Vgll3 Vgll4 Vldlr Vmn1r212 Vps54 Vsir Vsx2 Vtcn1
Vwa1 Vwa2 Vwa5b2 Vwde Vwf W77162 Wdfy4 Wdr6 Whamm Wipf1 Wipi1 Wls Wnt2 Wnt3a Wnt5b Wnt6 Wnt7b Wwtr1 Xaf1 Xkr4 Xkr9 Xlr5a Xpnpep2 Ypel5 Zbtb10
Zbtb44 Zbtb46 Zc3hav1 Zdhhc2 Zdhhc9 Zeb1 Zfand4 Zfp202 Zfp36l3 Zfp467 Zfp516 Zfp523 Zfp59 Zfp607b Zfp758 Zfp781a Zfp820 Zfpm1 Zg16 Zmym3

Down-regulated or lower (1216):
1700020N01Rik, Slitrk5, 4930448N21Rik, Rims4, 1700024G13Rik, Catsperz, Klra12, Glt1d1, Or5b21, Wnt7a, 3110045C21Rik, LOC666849, Rcan2, V1RA3, Wnt5a, 1700001L05Rik, Chn2, Morn3, Frrs1l, Bmyc, Dmtn, Sftpd, H60a, Clnk, Vmn1r46,
Hivep1, Plk5, 4930556M19Rik, Epo, Eras, LOC380994, Sema5b, Srrm4, Or8b3, Fut9, Rassf9, Ptgds, Ppm1j, 2410080I02Rik, Insm1, Smtnl1, 4930429B21Rik, Elavl4, Ifit2, Tmprss12, Gm266, Neurod5, Atf7, TCTE3, Kis2,
BC017647, 4930432N10Rik, Akap14, Gm14403, Gm525, Col5a2, Cgn, Pigw, Kng1, Fam217a, Dux, Zfp36l1, Hoxa2, Ccdc116, Gabra1, A730041O05Rik, Zfp629, Sclt1, Ccl19, Mal2, Nudt12, Akr1c18, Fbln7, Erg, Tnfaip8l2,
Grm6, Timm21, Or6c76b, 2310010J17Rik, A630089N07Rik, 5033404E19Rik, D830014E11Rik, Zfp65, Angpt2, Ppargc1b, Smim3, Fjx1, Slc5a1, Uprt, Dock2, Map3k8, 1600014C23Rik, Mcc, Raet1a, Lpar2, 1500004F05Rik, Lamtor2, 2610307P16Rik, Smc2os, Mcf2,
Nckap5, 4930444P10Rik, 2310043M15Rik, Nkpd1, A830049F12Rik, Pla2g4a, Btnl9, Ceacam1, Usp28, Wscd1, Spata13, Hck, Cds1, Gdf9, Grp, Tmem141, Papolb, Oprl1, Npcd, Chd5, Pnp, Rtl1, Smim10l2a, Gm6658, Jph4,
Fam162a, Chst7, Cldn1, Ca3, Ralyl, Slc4a11, Nrxn1, Lonrf2, Pon2, A230055J12RIK, Or8g26, Brsk2, C230040D14, Vmn1r53, 4931440P22Rik, Cntfr, Nlrc4, Slc12a4, Tent5d, Dsg1b, Xlr4c, 2410152P15Rik, Mrtfb, Sntb2, Psrs2,
Cacng4, Lyl1, Kcnk4, 8430430B14Rik, Abca1, Sox11, Plpp2, Ntn1, H2bc8, Flt4, Prl2c3, Mindy4, Igkc, H4c11, Clxn, Nefm, Etv4, DBC1, Vmn2r-ps105, Pdzd2, Anxa10, Tmem253, Fgd2, Cps1, Rapgef4,
Il10, Exoc3l, B830012L14Rik, 5230400M03Rik, Gtsf1, Mospd4, Tex54, Scgb3a1, Clmp, Zmat4, Sufu, 4933438K21Rik, Gm7247, Smc1b, 9930012K11Rik, Tiparp, Cyp2b10, A530065N20Rik, Etv6, Gm9796, F420015M19Rik, Wfdc15a, Morc1, Zbtb33, Ttpa,
Fgf14, Aire, Dll3, Camkv, Rps2-ps5, Tmprss11d, Thoc5, Gm6480, Ier5, Ak7, Tnfsf13os, Dleu7, Cysltr2, Hcst, Defa4, Cysltr1, Ermap, Ovol1, Rerg, Gna14, Zfp459, Dxcp2, St8sia3, Zswim5, Map7d3,
A2m, C330004P14Rik, Hoxd1, Trf, Nxpe3, Lctl, Nr0b1, Apol8, Gm7292, Pcyt1b, Taf1d, Spef1l, Nxf3, Dpp4, LOC433390, Dock4, Kifc3, Svip, Smcr8, Slc30a10, AA388235, Myo7b, Nanos1, Figla, Sfrp2,
Fgf20, LOC73899, Adk, 1700097N02Rik, Akr1c19, 2210418O10Rik, Slc1a3, Nr5a2, Bend5, Nxph3, Rsph4a, Zfp87, C4a, Gm8229, Kctd19, Zfp819, Ntrk3, Ramp3, Inhbb, Trav7-4, Zfp608, 4930515I15, Ocln, Tmem74, Igf2bp2,
Msh4, Prl4a1, Vmn2r123, Ggt6, Mras, Dnai4, Pde3b, Cst13, Abl2, Hsd17b14, Luzp2, 1700026J14Rik, Pmaip1, Ntm, 4930486L24Rik, Gm4890, Pcdh8, 4930550C14Rik, Ttll9, ABP1, Adhfe1, Kctd8, 2310040G24Rik, Pcdh17, Cimap3,
Mrpl34, Slc25a42, Pdzph1, Cds2, Ldlrad4, Rassf2, Cpa1, Myot, Rpl18a, Dtna, RBMY1A1, Adipoq, Or14a260, Cdh17, Fgl2, Asz1, Celf4, 1700113A16Rik, Map3k9, 4930579C12Rik, 1700022F17Rik, Ccdc112, Tbc1d9, Gpr135, Syngr1,
Gfra3, Adgrb3, Cthrc1, Btla, Serpina3g, Cfap276, Phex, 1810014B01Rik, Cmtm4, Lacc1, Lcat, Nacc1, Gm6117, Mbnl1, Unc79, 1700016D02Rik, LOC434335, Lonrf3, Nhs, 2610028H24Rik, Gpm6b, Myo1g, LOC100040223, Mcmdc2, Crhbp,
Vmn1r239-ps, Rprm, 4833447P13Rik, Matn3, Arl4a, Myrf, Xdh, Sord, Rpp38, Lpar4, Nefl, Zfp729a, Tnfaip6, Ca8, Cnnm1, Klrb1c, Rmnd5b, Ugt2b38, Lmln, H2bc22, Etfbkmt, Crxos, Fosl1, Prss22, Nt5e, Cachd1,
Slc5a4a, 2810002D19Rik, Mgat4c, Gm9918, Cyp2j9, Lratd2, Stk26, Cartpt, Vmn1r33, Clmn, Pex39, Foxd3, Pnoc, Sox4, Avpr1a, 5430421B17, Nptxr, Fam184b, 5033426E14Rik, Pakap, 5530601H04Rik, Itpk1, Fbp1, Stk32a, Pla2g7,
Pde4d, Bola2, Zfp72, Cd207, Platr21, Ptpn5, Zic1, Gm4856, Adcyap1r1, Il25, Defa6, Scd2, Slc26a9, Wdr31, Tcap, Lrrc2, Trav3-3, Clca4a, Dnajb12, Cped1, Nkain3, Tcerg1l, Tpd52l1, Nicol1, Tril,
2810459M11Rik, Nufip2, Ddah1, Adh1, BC005512, Nat8l, Zfp740, Slc29a4, Lrrn2, Fhod3, Apob, Fgf17, 4930503E14Rik, C1qtnf9, Ssmem1, Cyp2c54, Zfp711, Tmem59l, Lrrc8b, Mtln, Tmprss11b, BC013712, Thtpa, Hoxa10, Kng2,
Clvs2, B830004H01Rik, AI747448, Gimap1, Rarg, Wnt8b, Nkd2, Caps2, Bdh1, Ube2dnl1, Igkv4-57-1, Cytl1, 5830454E08Rik, Armcx4, Tbc1d21, Brsk1, Disc1, Serpinb9g, Tlr5, Hoxb8, Kdm4c, Itga8, Hsd17b6, C130036L24Rik, C4b,
Pcdh20, D730045B01Rik, Sall2, Prkca, Fgf16, Adamts19, D630039A03Rik, Enc1, Plac8, Adap1, Smpdl3b, Pacc1, Gm5606, Coxfa4l2, Adcy10, Zfp738, Afdn, CYPT9, Meg3, Zfp936, Sp5, Gbx2, Sema6a, Amer2, Hikeshi,
Acss3, Dnajc11, Lrp8, Serpinb9b, Hsd11b2, Slc5a8, Pglyrp2, Nmu, Ms4a7, Rnf225, Grhl2, 1810041H14Rik, GM1291, 1700042O10Rik, Reg3b, Igsf9, Snx24, Sall3, Igkv4-57, Ms4a6d, Ndufb11b, Sun5, Ebf1, Zbtb2, Vmn1r208,
Mettl5, Rhox2b, Zc3h12a, Gdf10, Aqp9, Abo, Gap43, 4930455B14Rik, Pzp2, Arhgap27, D13Ertd42e, Pamr1, Sfrp4, Slc22a28, Gfpt2, 2310067E19Rik, Meox2, Or8b40, Pten, 5830428M24Rik, Zfp979, Nfib, Cdk6, Tnfrsf22, Etnk2,
LOC433524, Snora62, Ggt5, BC068157, Lkaaear1, MSZF17, Ccdc122, 9330159F19Rik, Ryr3, Ripply1, Gm12866, Zik1, Ssxb2, Egr4, Crlf1, Htra3, Sult1c2, Serpinb9e, Cnksr2, Ccdc194, Oas2, Crct1, Col27a1, Def6, Sdc1,
A330023F24Rik, Rnase4, Pip4k2b, Slc7a3, Tmem238, 4930542C21Rik, Diras1, Ano2, Proser1, Glod5, Syt11, Cyp2b23, Ntrk2, Ccnd1, Vegfc, Bnip3, Zfp879, Rcor2, Efcab9, Defa1, Hapln4, Bbof1, Pih1d2, Gabra4, Sgms2,
Gm5086, Arxes2, Fzd10, Bcl6b, Pdzd4, 9930014A18Rik, Slc35d3, Ctxnd2, Cth, Platr7, Ston2, Bcl11a, Zdhhc3, Tmem69, D830035M03Rik, Adgrf5, 4930453H23Rik, Scgb1c1, Il17rd, Bok, LOC432488, Clcnkb, C230088H06Rik, Lrcol1, Mirg,
Chac2, Akr1c21, Scn3a, Atp13a4, Fkbp11, Pvt1, Fsip1, Gm5468, 4930405J17Rik, 1700111E14Rik, Tzmp1, Ankrd68, Or4b12, Itgb7, Gdf1, Xkr7, Ifi211, Igkv4-77, Edn2, Fcgr2b, Il36b, Cnpy1, Cfap144, Ulbp3, P3h4,
Pdyn, Adamts17, Fbxo16, Cmbl, Gm20558, Apln, Nfkbid, 4930453N24Rik, Krtap6-5, Gbx1, 4930447I22Rik, Hopx, Bhlhe23, Camk2b, Cav1, 2310034G01Rik, Ngef, Cbx2, Slc9b2, Slfn4, A930024E05Rik, Itga11, Steap2, Celsr1, H3c13,
Ceacam20, 9430085M18Rik, Prrg1, Fabp7, Arhgap19, Ky, Dhh, D16Ertd472e, Smim33, Ceacam2, Zfp365, Fst, 5330413P13Rik, Casq2, E030030I06Rik, Samd12, Map1b, Veph1, R74862, H2ac19, Pla2g10, Snapc3, Platr25, Zim2, Hoxb13,
Adam25, Foxr2, Or13a19, Klk8, Dab1, Mlana, Ucma, Cnksr3, Slco3a1, Onecut1, Ric8b, Casq1, Prss44, Usp9y, Nefh, Tunar, Hnf1a, Nkx2-9, Defa29, Slc23a2, Ctxn3, Tns3, Hoxd13, Fgf18, B020011L13Rik,
Cysrt1, 9430097D07Rik, Accsl, Slc1a2, Rian, Kirrel2, Tal1, D6Ertd160e, Ccno, Krt71, Rxrg, Tomm5, Zfp532, Gm4013, Vim, Ren2, Clca1, Lrrc4, Defa3, Lrfn4, Gli2, Adamtsl5, Toporsl, 4933422A05Rik, Vstm2b,
Hipk1, C8a, Dpys, Kcnh6, Sowahb, BC066135, Mgp, Snorc, Dnmt3b, Asb17os, LOC676330, Rex2, Stambpl1, Slc6a15, Rpe65, Zic3, A230083N12Rik, Tafa3, F830001A07Rik, Fgf15, Usp29, Pbp2, Gpr160, Adgrl3, Il27ra,
4932431L22Rik, Smarca1, Bdh2, Akr1b1, Klk1b4, Magec2, Nrp2, Ptchd1, Cyp2b19, A430057M04Rik, Nop10, Hipk4, Lekr1, Ccn3, H2bc3, Cyct, Cmklr2, Cyp2c40, Ankrd6, 6330409D20Rik, Mesp1, Celf5, Ticam2, BC049349, Xlr,
Wt1, C1ql1, Acsbg1, Sncaip, Sh2d1a, 3100002H09Rik, Cpz, Pnma2, Raet1b, Igkv4-63, Nkx6-3, Pramel3a, Dcbld1, Csta2, 2010204K13Rik, Ldb2, Cdh10, Igkv4-90, Klf15, Hoxb4, Anxa1, Lama1, 1700028E11Rik, Timp3, Cd79a,
Neurod1, Apom, Chic1, Gm8364, Enox1, Cfap161, Cbln2, EG620532, Igkv4-69, Magel2, Ampd3, Or2y1g, Pfn4, Arxes1, Caln1, C87499, Ctsg, 3830612M24, Tmtc2, Spmip4, Ccdc160, F2r, Arhgef38, Hsf2bp, Prr15,
Ccdc198, Tsx, Noc3l, 9530091C08Rik, Mllt11, 9430078K24Rik, Ube2u, Sox18, Efhc2, Gabra3, Xlr5c, Sgcg, Ca14, Acaca, Tnfsf11, Gngt1, Slc6a1, Zscan22, Tmtc1, Gm5590, Or10al3, Ttll8, 2610300M13Rik, Atp8b5, Nyx,
Ciart, Fxyd4, Nova1, 2810004I08Rik, Or5m13b, Il22b, Zhx1, Gm5820, Mapk11, 4930509E16Rik, 1700063H04Rik, Eya1, Kctd3, St6galnac5, Fthl17f, Cfap43, Rln3, Akr1b8, Gm9949, Ggnbp1, Sox5, Skor1, Prr18, Cyp2s1, Ankrd34a,
H2bc27, Dtd2, Lhx5, Plxdc2, Kcnq1, D10Ertd638e, Zfp934, Cyp2c29, Liph, Adam4, Gm5622, Prps2, Shisa3, Hlf, Tgfa, Rbm3os, Ptger4, Spaca3, Ndc1, 1700109G15Rik, Cckbr, Dscaml1, Rasd2, Aadac, Napsa,
Erv3, BC040756, TCRA-V8, Hus1b, Gpx6, Defa17, Mrc1, Fas, Dmrta1, Gdap1, RP23-336F11.32, Tfec, Slx, Aass, St8sia4, 5031410I06Rik, Dipk2a, Fbxo17, Mansc1, Lrrc3b, Xlr3c, F8, Epha2, Lef1, Fbxl7,
Zfp266, Fmnl2, AY358078, Hdc, Tgfbi, Rasl12, Zfp345, H4c12, Rai14, Rpl39l, C77370, H2-DMb1, 2310030A07Rik, Dcn, Insc, Usp50, Cyp11a1, Syt4, Foxp4, 4833413E03Rik, 1700018B24Rik, Ffar4, Mtcl3, Tbc1d4, Rarres1,
Slc67a1, Fasl, H1f3, Dnmt3l, Rhd, Pik3cd, Ca2, Prmt8, B430319G15Rik, Gm6522, Rhox8, Thsd1, Zbbx, Hapstr2, Cacnb2, Zfp750, AI504432, Rassf10, Gm6999, Hpdl, Clps, Bhlhe40, Anp32a, Ccnd2, Klra7,
Csta1, Fgr, Tfap2d, Ifna6, Odad3, Fhit, Slc35f1, Sgpp2, Zfp518a, Capn2, D5Ertd605e, Nutf2, Gldc, Blnk, Ppp1r3g, 9230108I15Rik, Gli1, Tagap1, Oprk1, Kcna1, Ceacam19, Sorbs2, Vsig2, Ms4a14, Frmd4a,
LOC631151, Prss50, Gja1, En1, Spink1, Speer4b, Dock7, 5031438A03Rik, Steap1, Bnipl, Oxct2b, Defa24, BC003267, 4930412M03Rik, Cfap100, Serpinb6d, Rnf207, Jag2, 4930449E01Rik, Gm16853, Hormad1, Gata3un, Lratd1, Sphkap, Pcdh18,
Bcl2l15, Tesc, Ptprv, Awat2, Ces2e, Anpep, Pkhd1, Mrpl17, Gm7932, Nphs1, Lifr, Spmap1, Hoxb1, S100a7l2, Egr1, BC020535, Cilp2, Mcrip2, Mcts2, Pnck, Nkrf, F2rl1, Hoxb7, Cltb, Ptpn7,
Cyp4a30b, Kcnj3, Slc47a1, Pdha2, 2610021A01Rik, Phc3, Sgk1, Rab33a, Fez1, Slc5a7, Ugt2b34, Esam, Apol6, Plek, Speer4e1, Sarm1, Defa23, Csad, Pitpnc1, Cntnap2, Ano1, Eno4, Nox4, 4930515G01Rik, G2e3,
Mir124a-1hg, Mtus1, H2bc21, Clmb, Vwa3b, 4933407I18Rik, Mettl5os, Fbxw16, Samd5, Prok2, Arhgef9, Fthl17e, A430042E23Rik, Reln, Nfe2l3, Zbtb6, Ptk2b, Prlr, Snord15a, Atg9b, Slitrk3, C76336, Ptn, Prss42, Mmrn2,
Tac2, Acp6, 4833419F23Rik, Aplp1, Xkr5, Fndc4, Pcsk2, Esp6, BC063263, Tspan7, 4930519F16Rik, Pla2g12a, Trh, Slc66a2, Tomm20l, Klf1, Cntn6, Slc25a33, Atp1a4, Pank1, Robo3, Akr1c12, Gm7160, Syncrip, Ccdc85a,
Chst1, Etv1, Ang, Ccdc137, C430039J16Rik, Hes2, Mir670hg, Myh4, Ttc32, BC049762, H2-M10.1, 2500002B13Rik, Zfp428, Lgr6, Sly, 2810032G03Rik, Hecw1, Zfp985, Tmem252, Cdrt4, Fzd3, Helt, Kdm2b, Mtag2, Hycc2,
Pax6, Ptch2, Casp4, Plekhs1, Ang2, Cspg5, Fam110d, 4930458A03Rik, Myc, Myl7, Ccdc40, Or12e7, Plxna3, Slco6b1, Dlk1, Nhp2, A730063M14Rik, Klrg2, Adgrd1, H1f6, Elavl2, Synm, Bahcc1, Ankrd13b, Znf41-ps,
Rpl10l, 1110002L01Rik, Serpinb6c, P2ry1, BC032203, CLCA4, Zfp423, Or4k15b, EG666699, Zfp759, Cd68, Trim36, Ext1, Akr1c13, Cdh2

Gene list: MYOD1-19796622
Study: PMID:19796622
